positive regulation of dopamine biosynthetic process
Mus musculus, Gene Ontology annotations

Any process that activates or increases the frequency, rate or extent of dopamine biosynthetic process.

Identifier: GO:1903181
Synonyms: positive regulation of dopamine anabolism; positive regulation of dopamine biosynthesis; positive regulation of dopamine formation; positive regulation of dopamine synthesis; up regulation of dopamine anabolism; up regulation of dopamine biosynthesis
Parent terms: is a positive regulation of biosynthetic process; is a positive regulation of dopamine metabolic process; is a regulation of dopamine biosynthetic process
Regulates: positively regulates dopamine biosynthetic process
Aspect: biological process
Evidence codes: IEA electronic annotation; IMP mutant phenotype; ISO sequence orthology

Genes annotated directly (3):
- Epas1 (endothelial PAS domain protein 1): involved in, ISO
- Vps35 (VPS35 retromer complex component): involved in, IMP (occurs in striatum; occurs in adult organism; occurs in dopaminergic neuron; occurs in midbrain; occurs in adult organism) PMID:26203154
- Park7 (Parkinson disease (autosomal recessive, early onset) 7): involved in, IEA; ISO
